Organism: Mus musculus
Source: miEAA, miRTarBase mature

microRNAs (15):
- mmu-miR-546
- mmu-miR-466m-5p
- mmu-miR-1896
- mmu-miR-669m-5p
- mmu-miR-323-5p
- mmu-miR-466h-5p
- mmu-miR-1981-5p
- mmu-miR-3110-5p
- mmu-miR-129-2-3p
- mmu-miR-129-1-3p
- mmu-miR-324-5p
- mmu-miR-5125
- mmu-miR-696
- mmu-miR-1971
- mmu-miR-466j

microRNA set: Ubxn8
